# Tatton-Brown-Rahman syndrome

Organism: Homo sapiens
Source: Orphanet rare diseases and associated genes

A rare multiple congenital anomalies syndrome characterized by tall stature due to postnatal overgrowth, mild to moderate intellectual disability, joint hypermobility and subtle distinctive facial features, which often become apparent during adolescence (such as round face, low-set, thick horizontal eyebrows, narrow palpebral fissures and prominent upper-central incisors). Overweight, hypotonia, behavioral and psychiatric problems are common. Other clinical features may involve seizures, cryptorchidism and cardiovascular diseases (including congenital heart disease and aortic root dilatation).

Associated genes (1):
- DNMT3A (DNA methyltransferase 3 alpha): disease-causing germline mutation(s), PMID:24614070 PMID:27701732

Identifier: ORPHA:404443
Parent terms: is a Overgrowth syndrome; is a Multiple congenital anomalies/dysmorphic syndrome-intellectual disability; is a Genetic multiple congenital anomalies/dysmorphic syndrome-intellectual disability
